Set: monomeric
Species: Homo sapiens
Database: Harmonizome dataset GeneRIF Biological Term Annotations
Set type: biological term
Association: gene-biological term associations from literature-supported statements describing functions of genes
Measurement: association by literature curation

Genes (190):
SERPINB2, APOA2, CRYBA1, DMC1, MTERF1, CSTA, S100B, BLM, TGFB3, THRB, MPO, PTPRK, DIO1, CXCL12, HRAS, PUF60, MTARC2, GBA1, ASB2, FHOD1, KIF11, CCN1, PPM1G, BLNK, RNF2,
RASA1, FXN, ACTA1, APOA1, RACK1, CLIC1, TTR, PSAP, CSF1, RRAS, H4C16, PEX5, SRC, RPA1, SREBF1, S100A6, NR3C1, NLRC5, ADRB2, SLC14A1, PLD2, FN1, DAG1, PLXNB1, KIF22,
MAOB, COL1A1, DNASE2, NCKIPSD, FYN, ACTB, ICAM1, UCHL1, CBR1, CD83, PMP2, SFTPB, CTSK, CABP7, C4B, CD1D, LPL, TP73, NR4A1, ALPL, VASP, TGFB1, BRD4, DEFB4A, TP53,
ACO1, HTT, MMP9, NPPB, TP63, SLC46A1, TNFSF18, FCGRT, XIAP, FGF1, LY96, STAR, CALCOCO2, ADAM17, CTCF, FCGR2B, B2M, SYN1, UBQLN1, CAV1, DEFB103B, ANTXR2, NDEL1, TNPO3, WDHD1,
CCL2, ADIPOQ, FUT4, EPHA2, TICAM2, CCR2, CCR5, DUSP6, SOD1, MSR1, FCGR3A, HSPB6, MAOA, ADAMTS13, A2M, NEUROG1, BCO1, TREM1, KLRF2, LGALS1, MAPT, FCAR, CRP, IGL, CD4,
GJA1, DPP4, PRNP, F11, TLR2, APOE, EPHA1, PTBP1, S100A1, DIO3, BCHE, TNC, RAD52, UBQLN2, RASD2, KIF1A, LAMC2, ERP29, PPP1R14B, LAMB3, BAX, PCNA, VPS4B, TGFBR2, INS,
S100A2, EGFR, POU1F1, CD14, HSPE1, NOTCH1, CST3, DEFB1, VWF, USP14, ABCB11, PAFAH1B1, YWHAZ, CLU, MTARC1, STIP1, PNMT, CD209, BAG3, ACP5, DIO2, ACP3, APP, TREX1, IGK,
UCP1, TLR4, SNCA, RAB6A, BRD2, KCNE3, CCL4, CKM, CFH, CBR3, CCL14, VTN, F8, TMBIM4, PDGFRA
